# hippocampal mossy fiber

Organism: Mus musculus
Source: Gene Ontology annotations
Aspect: cellular component
Evidence codes: IDA direct assay; IEA electronic annotation; ISO sequence orthology

An axon of a hippocampal granule cell, including dentate gyrus granule cell and CA3 granule cell, characterized by expansions (mossy fiber expansions) giving the fibers a mossy appearance. These unmyelinated axons were first described by Ramon y Cajal.

Genes annotated directly (4):
- Map1b (microtubule-associated protein 1B): located in, ISO; IEA
- Pde2a (phosphodiesterase 2A, cGMP-stimulated): located in, ISO
- Slc30a3 (solute carrier family 30 (zinc transporter), member 3): located in, IDA (part of hippocampus stratum oriens) PMID:30872163
- Slc4a8 (solute carrier family 4 (anion exchanger), member 8): located in, ISO; IEA

Further genes annotated to more specific terms (3):
- Mapk8ip1 (mitogen-activated protein kinase 8 interacting protein 1)
- Tnn (tenascin N)
- Mical1 (microtubule associated monooxygenase, calponin and LIM domain containing 1)

Identifier: GO:0097457
Parent terms: is a axon
Child terms with annotated genes: dentate gyrus mossy fiber (1); hippocampal mossy fiber expansion (2)
